# PITX2 (paired like homeodomain 2)

Organism: Homo sapiens
Source: ChEA3 tissue library, prostate
Content: genes co-expressed with the factor in samples of this tissue

Co-expressed genes (300):
CD200R1, GPBAR1, XCL2, CD244, CR1L, S100Z, PROK2, PRSS50, NRROS, STK32B, GZMA, CD8B, C1GALT1C1L, RP11-397E7.4, PRSS42P, NAT8B, DKK2, GP9, BTLA, ROPN1L, CHST13, BFSP2, ABTB1, RRH, XCL1,
CRHBP, RP11-177C12.1, GZMK, GAPT, GYPE, FGFBP2, CRYGS, P2RY13, ZBTB49, GPR171, NMNAT3, ANKDD1B, NCF2, KLKB1, RP11-168A11.4, ABLIM2, PRSS44P, SHOX2, PDCD1, SPINK2, AC012358.4, RASL11B, CFAP96, GNLY, RXRG,
TIMP4, PF4, ZAP70, PRG4, SPINK8, RNF175, CXCR1, RTP5, MSTN, AC021106.1, CLEC3B, FCGR3B, AC068134.10, DOK1, PDCL3P4, GPR150, LINC02572, CD86, CX3CR1, RPSAP70, TRIM63, CXCR2, GYPC, ZIC4, SPATA9,
IGHVII-44-3, TRAT1, DPT, AC008074.5, CD8A, AC019050.1, TMCC2, CYTL1, DRC1, BST1, LY86, PLEK, RP11-573D15.1, CIDEC, RPS3AP5, P2RY12, CD8B2, RP11-379K17.5, GLRB, CFAP184, ADRA1B, GUSBP4, ARHGAP30, TXK, CTD-2124B8.2,
VIT, SEMA5B, GYPA, EN1, YIPF7, AC011380.8, CATSPER3, SLC22A16, TIGIT, ARHGAP25, NLRC4, CHI3L1, OR2W3, CD247, TAFA1, HK3, TLR1, CD1E, IRX1, CCR2, NKAPL, M1AP, TEC, IL18RAP, UGT3A2,
PPM1M, ZNF603P, AFP, DOK7, TIGD4, MFSD2B, RPL15P3, SLC10A4, TMIE, ACTN2, CLEC5A, PRSS45P, PRKAG3, CTC-224D3.1, DYSF, VAX2, CETN4P, SYN2, PPBP, AC008592.3, AADACP1, LMX1A, DOK3, FASLG, RP11-555K12.1,
CHCHD6, TRIM15, MUSTN1, IL4, COL23A1, MYBPH, ACKR4, RP11-427P5.3, ZKSCAN8P1, ITLN1, CNBD1, HCLS1, SELL, C5orf58, GFRA2, ASPRV1, ANKRD18DP, CXCR2P1, AC069257.6, FBXO40, RPLP1P6, HPGDS, RP13-512J5.1, RP11-252I14.2, HELQ,
PCARE, CACNA2D3, GJC2, CLDN14, SLC6A1, STIMATE-MUSTN1, MKRN2OS, CD180, POMC, RP11-641C17.2, MYOC, LTC4S, AC019206.1, LRRC70, HMGB1P3, P2RY14, NEK11, C6, CCR1, UROC1, RP11-38C17.1, MGARP, H3P16, ALK, TRIM54,
AC110615.1, PJVK, RGS18, RP11-723O4.6, RP11-411B10.4, COL6A4P2, CKMT2, AC005682.6, DOK2, RP11-694I15.7, PGAM2, CCR8, MRPL53, NPL, AL137860.1, ANK1, RP5-966M1.4, RP1-13D10.3, RP11-115L11.1, TRIM10, RP11-420C9.1, SLAMF1, AC090958.1, TM4SF19-DYNLT2B, AL513523.1,
AL513523.2, MTLN, WI2-1896O14.1, LYG1, ZBTB12BP, MAP6D1, AC109829.2, CLDN22, NEU4, DUSP26, PRIMPOL, OXER1, MARCO, CCR5, NCF1C, TREM1, RP11-116B13.1, PRRT4, S100A13, LRRC53, TRBV19, MYL3, KLHL30, AC093162.5, EPHB1,
TRBV6-5, DEFA8P, HYAL1, RP11-175B9.3, RBMXP4, ANKRD23, BBS12, SMCO1, ZFAND2B, GCA, QPCT, DNASE1L3, SHISA4, ADPRH, TSPO2, S100A1, ABC7-481722F1.1, ARHGEF33, LOXL3, AC010468.1, AL672296.1, LY6G6F, C1orf54, TREML3P, KBTBD8,
SMIM43, NME8, RP11-379F4.1, GPR15, BTC, ZCWPW2, HHATL, CCNI2, TMOD4, PRPH2, RP11-40B20.1, GPR25, NCR3, RHAG, KCNIP3, TRIM50, FAM78B, PAQR9, SDHAP3, MED28P8, RP11-1365D11.1, RPS27, MYOZ3, IRF4, ADIPOQ
